# Stem cell, Artery

Organism: Homo sapiens
Source: CellMarker 2.0
Tissue: Artery
Condition: normal

Marker genes (2):
- CASP3 (caspase 3): review (PMID 31350876)
- CD34 (CD34 molecule): review (PMID 31350876)

Cell Ontology: CL:0000034
Papers: Heterogeneity and plasticity in healthy and atherosclerotic vasculature explored by single-cell sequencing. Cardiovascular research 2019 (PMID 31350876)
